defense response to Gram-negative bacterium
Homo sapiens, Gene Ontology annotations

Reactions triggered in response to the presence of a Gram-negative bacterium that act to protect the cell or organism.

Identifier: GO:0050829
Synonyms: defence response to Gram-negative bacteria; defence response to Gram-negative bacterium; defense response to Gram-negative bacteria
Parent terms: is a defense response to bacterium
Child terms with annotated genes: biosynthetic process of antibacterial peptides active against Gram-negative bacteria (1); neutrophil-mediated killing of gram-negative bacterium (4)
Aspect: biological process
Evidence codes: IBA biological aspect of ancestor; IC inferred by curator; IDA direct assay; IEA electronic annotation; IGI genetic interaction; IMP mutant phenotype; ISS sequence or structural similarity; NAS non-traceable author statement; TAS traceable author statement

Genes annotated directly (77):
- ADGRB1 (adhesion G protein-coupled receptor B1): involved in, ISS; IEA
- ADM (adrenomedullin): involved in, IDA in interaction with taxon 1125722 PMID:10225288
- APP (amyloid beta precursor protein): involved in, IDA in interaction with taxon 562 PMID:20209079
- AQP1 (aquaporin 1 (Colton blood group)): involved in, IMP PMID:18665841; IEA
- AZU1 (azurocidin 1): involved in, TAS PMID:12465046
- B2M (beta-2-microglobulin): involved in, IDA in interaction with taxon 562 PMID:23144825
- BPI (bactericidal permeability increasing protein): involved in, IDA in interaction with taxon 287 PMID:1937776; IBA
- CALCA (calcitonin related polypeptide alpha): involved in, IDA in interaction with taxon 1322345 PMID:18603306
- CAMP (cathelicidin antimicrobial peptide): involved in, IDA in interaction with taxon 1322345 PMID:12759353; IDA in interaction with taxon 562 PMID:14978112; IDA in interaction with taxon 562 PMID:20209079; IDA in interaction with taxon 562 PMID:23537644; 3 more
- CHGA (chromogranin A): involved in, IDA PMID:15723172
- CST11 (cystatin 11): involved in, IDA PMID:12072414; IEA; IBA
- CTSG (cathepsin G): involved in, IDA in interaction with taxon 287 PMID:1937776; IDA PMID:2116408
- DCD (dermcidin): involved in, IMP in interaction with taxon 562 PMID:11694882
- DEFA4 (defensin alpha 4): involved in, IDA in interaction with taxon 562 PMID:2500436; IBA
- DEFA5 (defensin alpha 5): involved in, IDA PMID:12660734; IDA PMID:19589339; IMP in interaction with taxon 1322345 PMID:21861459; IDA PMID:22573326; 3 more
- DEFB1 (defensin beta 1): involved in, IMP PMID:25122636; IBA; IEA
- DEFB103A (defensin beta 103A): involved in, IDA in interaction with taxon 562 PMID:11085990; IDA PMID:15625724; IEA
- DEFB104A (defensin beta 104A): involved in, IDA in interaction with taxon 1367494 PMID:11481241
- DEFB106A (defensin beta 106A): involved in, IDA in interaction with taxon 562 PMID:24189797
- DEFB114 (defensin beta 114): involved in, IMP in interaction with taxon 562 PMID:23482568
- DEFB118 (defensin beta 118): involved in, IDA in interaction with taxon 83333 PMID:15033915; IDA PMID:33224970; IEA
- DEFB119 (defensin beta 119): involved in, IDA in interaction with taxon 562 PMID:24449502; IEA
- DEFB126 (defensin beta 126): involved in, IDA in interaction with taxon 536056 PMID:19373462; IEA
- DEFB127 (defensin beta 127): involved in, IDA in interaction with taxon 536056 PMID:19373462; IEA
- DEFB128 (defensin beta 128): involved in, IDA PMID:15625724; IEA
- DEFB132 (defensin beta 132): involved in, IC in interaction with taxon 562 PMID:18343807; IEA
- DEFB136 (defensin beta 136): involved in, IDA PMID:34481960
- DEFB4A (defensin beta 4A): involved in, IDA PMID:15625724; IDA PMID:20068036; IEA
- DMBT1 (deleted in malignant brain tumors 1): involved in, IMP in interaction with taxon 210 PMID:11007786; ISS; IBA
- DROSHA (drosha ribonuclease III): involved in, IDA PMID:20180804
- FCN2 (ficolin 2): involved in, IDA in interaction with taxon 590 PMID:8576206
- GALP (galanin like peptide): involved in, IMP in interaction with taxon 562 PMID:23537644
- GSDMB (gasdermin B): involved in, IDA PMID:34022140
- GSDMD (gasdermin D): involved in, ISS; IEA
- H2BC11 (H2B clustered histone 11): involved in, IDA in interaction with taxon 562 PMID:11859126
- H2BC12 (H2B clustered histone 12): involved in, IDA in interaction with taxon 562 PMID:15019208
- HAMP (hepcidin antimicrobial peptide): involved in, IDA in interaction with taxon 1281 PMID:11034317; IDA in interaction with taxon 378753 PMID:11034317; IDA in interaction with taxon 562 PMID:11113131
- HMGB2 (high mobility group box 2): involved in, IDA PMID:23877675
- IGHM (immunoglobulin heavy constant mu): involved in, IDA in interaction with taxon 528354 PMID:22427638
- IL12B (interleukin 12B): involved in, IDA PMID:15114670; IDA PMID:20027291
- IL23A (interleukin 23 subunit alpha): involved in, IDA PMID:15114670; IDA PMID:20027291
- IL23R (interleukin 23 receptor): involved in, IC PMID:15114670
- IL6 (interleukin 6): involved in, TAS PMID:16034137
- IL6R (interleukin 6 receptor): involved in, TAS PMID:16034137
- IRGM (immunity related GTPase M): involved in, IMP PMID:25891078
- LBP (lipopolysaccharide binding protein): involved in, IDA PMID:11528597; IBA; IEA; ISS PMID:2402637
- LCE3A (late cornified envelope 3A): involved in, IDA PMID:28634035
- LCE3B (late cornified envelope 3B): involved in, IDA PMID:28634035
- LCE3C (late cornified envelope 3C): involved in, IDA PMID:28634035
- LTF (lactotransferrin): involved in, IMP in interaction with taxon 1055535 PMID:15155221
- LYPD8 (LY6/PLAUR domain containing 8): involved in, ISS; IBA
- MPEG1 (macrophage expressed 1): involved in, IMP PMID:23753625; ISS
- MR1 (major histocompatibility complex, class I-related): involved in, IDA PMID:20581831
- NOD1 (nucleotide binding oligomerization domain containing 1): involved in, IDA PMID:12791997; IDA PMID:12796777
- NOS2 (nitric oxide synthase 2): involved in, NAS PMID:18390757
- NPY (neuropeptide Y): involved in, IDA in interaction with taxon 1322345 PMID:18603306
- OPTN (optineurin): involved in, IMP PMID:21617041
- PRB3 (proline rich protein BstNI subfamily 3): involved in, NAS PMID:1894623
- PYCARD (PYD and CARD domain containing): involved in, IMP PMID:16982856; IMP PMID:21487011
- RARRES2 (retinoic acid receptor responder 2): involved in, IMP in interaction with taxon 287 PMID:23527010; IMP in interaction with taxon 562 PMID:23527010
- RNASE3 (ribonuclease A family member 3): involved in, IDA in interaction with taxon 286 PMID:23992292; IDA in interaction with taxon 470 PMID:23992292; IDA in interaction with taxon 562 PMID:23992292
- RNASE6 (ribonuclease A family member 6): involved in, IDA in interaction with taxon 199310 PMID:25075772; IDA in interaction with taxon 364106 PMID:25075772; IBA
- RNASE7 (ribonuclease A family member 7): involved in, IDA in interaction with taxon 287 PMID:12244054; IDA in interaction with taxon 562 PMID:12244054; IDA in interaction with taxon 287 PMID:16940129; IDA PMID:20180804; 3 more
- RNASE8 (ribonuclease A family member 8): involved in, IDA in interaction with taxon 1322345 PMID:16940129; IDA in interaction with taxon 287 PMID:16940129; IDA in interaction with taxon 294 PMID:16940129; IDA in interaction with taxon 546 PMID:16940129; 8 more
- ROMO1 (reactive oxygen species modulator 1): involved in, IDA in interaction with taxon 487 PMID:22083756; IDA in interaction with taxon 632 PMID:22083756; IDA in interaction with taxon 90370 PMID:22083756; IMP in interaction with taxon 469008 PMID:22083756
- RPL30 (ribosomal protein L30): involved in, IDA in interaction with taxon 562 PMID:15019208
- RPS19 (ribosomal protein S19): involved in, IDA in interaction with taxon 562 PMID:15019208
- SELP (selectin P): involved in, IC PMID:16514062
- SERPINE1 (serpin family E member 1): involved in, IGI with UniProtKB:P22777 PMID:17032919
- SLC11A1 (solute carrier family 11 member 1): involved in, ISS
- TAC1 (tachykinin precursor 1): involved in, IDA in interaction with taxon 1322345 PMID:18603306
- TLR4 (toll like receptor 4): involved in, IC PMID:16514062; IBA
- TLR9 (toll like receptor 9): involved in, IMP in interaction with taxon 528354 PMID:22427638
- TREM2 (triggering receptor expressed on myeloid cells 2): acts upstream of or within positive effect, ISS (occurs in cornea) in interaction with taxon 287
- TSLP (thymic stromal lymphopoietin): involved in, IDA PMID:24850429
- UMOD (uromodulin): involved in, IDA PMID:32616672
- VIP (vasoactive intestinal peptide): involved in, IDA in interaction with taxon 1322345 PMID:18603306

Genes annotated directly: involved in, IEA (14):
DEFB115 DEFB116 DEFB121 DEFB123 DEFB125 DEFB129 DEFB134 DEFB135 IL17A IL17F NFKBIZ PRKD1 SSC5D TFEB

Genes annotated directly: involved in, IBA (6):
- DEFA1 (defensin alpha 1)
- DEFA3 (defensin alpha 3)
- DEFA6 (defensin alpha 6)
- LALBA (lactalbumin alpha)
- LYZ (lysozyme)
- TNFRSF14 (TNF receptor superfamily member 14)

Shown not to apply (2):
- RNASE2 (ribonuclease A family member 2): involved in, IMP PMID:23992292
- DEFB107A (defensin beta 107A): involved in, IMP in interaction with taxon 1322345; IMP in interaction with taxon 208964

Further genes annotated to more specific terms (4):
- TREM1 (triggering receptor expressed on myeloid cells 1)
- F2 (coagulation factor II, thrombin)
- DAO (D-amino acid oxidase)
- ELANE (elastase, neutrophil expressed)
